Organism: Homo sapiens
Source: Harmonizome dataset HMDB Metabolites of Enzymes
Set type: metabolite
Association: protein-metabolite associations by manual literature curation
Measurement: association by literature curation

Genes (34):
- APOA5 (apolipoprotein A5)
- APOA4 (apolipoprotein A4)
- LIPA (lipase A, lysosomal acid type)
- MOGAT2 (monoacylglycerol O-acyltransferase 2)
- PNPLA3 (patatin like domain 3, 1-acylglycerol-3-phosphate O-acyltransferase)
- DGAT1 (diacylglycerol O-acyltransferase 1)
- MTTP (microsomal triglyceride transfer protein)
- APOE (apolipoprotein E)
- CD36 (CD36 molecule (CD36 blood group))
- CETP (cholesteryl ester transfer protein)
- CES1 (carboxylesterase 1)
- MOGAT3 (monoacylglycerol O-acyltransferase 3)
- CPT1A (carnitine palmitoyltransferase 1A)
- PNPLA4 (patatin like domain 4, phospholipase and triacylglycerol lipase)
- CPT2 (carnitine palmitoyltransferase 2)
- PNLIPRP2 (pancreatic lipase related protein 2 (gene/pseudogene))
- PLB1 (phospholipase B1)
- CPT1B (carnitine palmitoyltransferase 1B)
- P4HB (prolyl 4-hydroxylase subunit beta)
- LIPC (lipase C, hepatic type)
- PNLIP (pancreatic lipase)
- LIPF (lipase F, gastric type)
- LIPE (lipase E, hormone sensitive type)
- MGLL (monoglyceride lipase)
- APOC3 (apolipoprotein C3)
- PNLIPRP1 (pancreatic lipase related protein 1)
- DGAT2 (diacylglycerol O-acyltransferase 2)
- SLC27A1 (solute carrier family 27 member 1)
- CEL (carboxyl ester lipase)
- LIPG (lipase G, endothelial type)
- MOGAT1 (monoacylglycerol O-acyltransferase 1)
- APOB (apolipoprotein B)
- APOA1 (apolipoprotein A1)
- LPL (lipoprotein lipase)

Gene list: TG(20:3n6/20:3n6/o-18:0)
Link: http://www.hmdb.ca/metabolites/HMDB53880
